Organism: Homo sapiens
Source: LncTarD

Positively regulated targets (8):
- BAX (BCL2 associated X, apoptosis regulator): Hepatocellular carcinoma, cell proliferation(-); PMID 32224127
- SOX7 (SRY-box transcription factor 7): Breast cancer, ceRNA(miR-1275), cell proliferation(-); Breast cancer, ceRNA(miR-1275), cell viability(+);cell migration(+);cell invasion(+);; PMID 33096034, 31683462
- HAND2 (heart and neural crest derivatives expressed 2): Endometrial cancer, cell invasion(-);cell metastasis(-); PMID 29107108
- SOCS5 (suppressor of cytokine signaling 5): Hepatocellular carcinoma, ceRNA(miR-300), cell proliferation(-); Liver cancer, ceRNA(miR-3118), cell proliferation(-);cell migration(-);JAK/STAT signaling pathway(-); PMID 32224127, 32155348
- BCL2L11 (BCL2 like 11): Ovarian cancer, ceRNA(miR-340-5p), cell proliferation(-);cell invasion(-);cell migration(-);apoptosis process(+); PMID 31222748
- PDCD4 (programmed cell death 4): Colorectal cancer, ceRNA(miR-20a), chemoresistance(-);cell proliferation(-);cell migration(-);cell invasion(-);apoptosis process(+); PMID 31760170
- BMPR1A (bone morphogenetic protein receptor type 1A): Liver cancer, transcriptional regulation, tumorigenesis(+);self-renewal(+);BMP signaling pathway(+); PMID 31334575
- KLF14 (KLF transcription factor 14): Cancer, ceRNA(miR-21), tumorigenesis(-); PMID 32185664

Negatively regulated targets (8):
- BCL2 (BCL2 apoptosis regulator): Hepatocellular carcinoma, cell proliferation(-); PMID 32224127
- Caspase3: Hepatocellular carcinoma, cell proliferation(-); PMID 32224127
- MIR1275 (microRNA 1275): Chronic myeloid leukemia, sponge, cell proliferation(-);apoptosis process(+); PMID 30915755
- MIR21 (microRNA 21): Esophagus squamous cell carcinoma, cell proliferation(+);cell invasion(+);cell migration(+); PMID 30520131
- NMU (neuromedin U): Endometrial cancer, cell invasion(-);cell metastasis(-); PMID 29107108
- ROCK1 (Rho associated coiled-coil containing protein kinase 1): Cervical squamous cell carcinoma, cell proliferation(+);cell migration(+);cell invasion(+); PMID 31555362
- ROCK2 (Rho associated coiled-coil containing protein kinase 2): Hepatocellular carcinoma, cell proliferation(+);cell migration(+);cell invasion(+); PMID 31922232
- TGFB1 (transforming growth factor beta 1): Non-small cell lung cancer, cell migration(+);cell invasion(+);cell stemness(+); PMID 30509963

Regulator (lncRNA or gene): HAND2-AS1 (HAND2 antisense RNA 1)
